# glycolytic process through fructose-6-phosphate

Organism: Homo sapiens
Source: Gene Ontology annotations
Aspect: biological process
Evidence codes: IEA electronic annotation; IMP mutant phenotype

The chemical reactions and pathways resulting in the breakdown of a monosaccharide into pyruvate, occurring through a fructose-6-phosphate intermediate, with the concomitant production of ATP and NADH.

Genes annotated directly (1):
- PFKM (phosphofructokinase, muscle): involved in, IMP PMID:25796446

Complexes and other annotated entities (1):
- 6-phosphofructokinase, M4 homotetramer: involved in, IEA

Further genes annotated to more specific terms (25):
- ADPGK (ADP dependent glucokinase)
- ALDOA (aldolase, fructose-bisphosphate A)
- ALDOB (aldolase, fructose-bisphosphate B)
- ALDOC (aldolase, fructose-bisphosphate C)
- ENO1 (enolase 1)
- ENO2 (enolase 2)
- ENO3 (enolase 3)
- FOXK1 (forkhead box K1)
- FOXK2 (forkhead box K2)
- GAPDH (glyceraldehyde-3-phosphate dehydrogenase)
- GAPDHS (glyceraldehyde-3-phosphate dehydrogenase, spermatogenic)
- GCK (glucokinase)
- GPI (glucose-6-phosphate isomerase)
- HK1 (hexokinase 1)
- HK2 (hexokinase 2)
- HK3 (hexokinase 3)
- PFKL (phosphofructokinase, liver type)
- PFKP (phosphofructokinase, platelet)
- PGAM1 (phosphoglycerate mutase 1)
- PGAM2 (phosphoglycerate mutase 2)
- PGAM4 (phosphoglycerate mutase family member 4)
- PGK1 (phosphoglycerate kinase 1)
- PKLR (pyruvate kinase L/R)
- PKM (pyruvate kinase M1/2)
- TPI1 (triosephosphate isomerase 1)

Identifier: GO:0061615
Synonyms: glycolysis through fructose-6-phosphate
Parent terms: is a glycolytic process
Child terms with annotated genes: glycolytic process through glucose-6-phosphate (26)
